Organism: Homo sapiens
Source: ChEA3 tissue library, muscle
Content: genes co-expressed with the factor in samples of this tissue

Co-expressed genes (300):
CD93, EMCN, DIPK2B, PECAM1, CDH5, MMRN2, GIMAP8, ESAM, GIMAP4, DLL4, BCL6B, ICAM2, GIMAP6, SPARCL1, TMEM273, PCDH12, ADGRF5, ARHGEF15, CLEC14A, RNASE1, CD34, SHE, SEMA3G, CLEC1A, TIE1,
GIMAP5, ADCY4, GIMAP1, CARD8, ROBO4, HSPA12B, VWF, BTNL9, PTPRB, SCARF1, PIK3C2B, CDH23, NOTCH4, FGD5, SHROOM4, TM4SF18, GIMAP7, ARHGEF7, BMX, SOX7, RAPGEF3, BCL2, SH2D3C, PCDH1, CYTH1,
AVPR1A, TAL1, CD300LG, SRL, RAPGEF5, MBP, KANK3, STEAP4, DOC2B, SMOC2, MEOX1, MTMR10, GHR, ECHDC2, GPIHBP1, CYYR1, LOXHD1, CD36, AC255361.1, TDRD10, RNF144A, GMFG, CCL14, DNAJA4, ZNF423,
ANK1, TM6SF1, SYPL2, SLCO2B1, STAT5B, PFKFB1, EZH1, MLXIPL, PDGFB, STIM1, CKMT2, ACADL, TRIM54, AQP7, PLCD4, MKNK1, CASQ1, N4BP2L1, TSPAN7, CEP68, SLC36A2, RPL3L, BHLHE41, MAOB, ATP1A2,
DTNA, ASB4, MYOZ1, RASIP1, MYOT, RBFOX1, SNRK, AKAP1, MCF2L, KBTBD12, ACSS1, PALMD, MFNG, LMOD3, SATB1, TMEM150C, ASB8, OSBPL1A, PPP1R16B, COQ8A, ZNF366, RAMP3, EEF2K, RCOR3, MTERF4,
PADI2, SIRT5, LRRC39, PTPN3, TAPT1, DEPTOR, ZFP3, MOB3C, C1orf21, NPR1, MAFB, PLA2G4C, COBL, P2RY2, ADSS1, CARNS1, TRIM7, TMEM38A, MYOM2, SMARCA2, SGCG, GJA4, HJV, ACSL1, APOBEC2,
PLVAP, RPP14, MYLIP, KCNA7, PYGM, CLIC5, RNF146, KALRN, TPO, ADHFE1, EIF4E3, FAM107A, CRY2, DOP1B, ALDH1L1, ANKRD40, GPD1, LIMCH1, SEC14L1, NFATC1, KCNT1, MYL1, RGMA, SOX18, RORC,
SEMA6C, TENT5C, C2orf68, CBFA2T3, THRB, MYOZ3, LDHD, TMCC1, PRKCQ, ALDH5A1, ANKRD23, PREX2, TNNI2, COQ10A, MAPT, CACNB1, LMCD1, SLN, MAF, GPD1L, TMOD4, CPT1B, PKIA, ACAT1, EPM2A,
UBE2D4, PHKG1, MYORG, FEM1A, CAMK2A, CX3CL1, EEF1A2, FSD2, CNNM4, FBP2, CLCN1, ST6GALNAC2, PFKM, PCBD2, APLNR, TCEA3, DAPK2, CACNA1S, NR3C2, ENPP4, TNNT3, EEPD1, ACSS2, PPP3CB, MYBPC1,
BIN1, HLF, ECSCR, F8, C1orf162, AKTIP, RASGRP3, HHATL, NIPSNAP3B, TRAK1, AVIL, RET, SCN4B, CAMK2G, HYAL1, SNRNP35, STAC3, FBXO3, PGM1, PLIN5, CACNG1, TBX15, RPUSD4, SCN4A, WWP1,
CD74, MYOM3, SYNPO, ARHGEF6, LARP4B, PGAM2, DNAJB6, ACHE, LRRC2, DIS3L, TCAP, APOL3, MTUS1, TNNC2, BLCAP, PER2, ENO3, MAMSTR, CA4, HADH, ANGPTL1, GGTA1P, DMTN, NDRG2, CUTC,
VAPB, SOX13, ANKRD46, GPR157, SBK1, UBAP1L, PERM1, PARVB, UBAC1, WI2-1896O14.1, COQ6, LGALSL, ASPA, NOS1, SMCO1, DUSP29, KL, SLC25A12, COQ7, JPH1, RNF144B, ANKRD39, SDHC, PACSIN3, SRPK3

Transcription factor: ERG (ETS transcription factor ERG)
